Organism: Homo sapiens
Source: miEAA, NPInter mature

microRNAs (50):
- hsa-miR-101-3p
- hsa-miR-1179
- hsa-miR-1253
- hsa-miR-1255a
- hsa-miR-1255b-5p
- hsa-miR-1264
- hsa-miR-1271-5p
- hsa-miR-132-3p
- hsa-miR-133a-3p
- hsa-miR-133b
- hsa-miR-145-3p
- hsa-miR-147a
- hsa-miR-182-3p
- hsa-miR-185-3p
- hsa-miR-18a-3p
- hsa-miR-198
- hsa-miR-2053
- hsa-miR-2116-3p
- hsa-miR-212-3p
- hsa-miR-26a-2-3p
- hsa-miR-302b-3p
- hsa-miR-302c-3p
- hsa-miR-3130-3p
- hsa-miR-3143
- hsa-miR-3180-3p
- hsa-miR-34b-3p
- hsa-miR-34c-3p
- hsa-miR-379-3p
- hsa-miR-4294
- hsa-miR-4306
- hsa-miR-4324
- hsa-miR-454-3p
- hsa-miR-455-3p
- hsa-miR-466
- hsa-miR-485-3p
- hsa-miR-512-3p
- hsa-miR-5195-3p
- hsa-miR-543
- hsa-miR-579-3p
- hsa-miR-587
- hsa-miR-589-3p
- hsa-miR-591
- hsa-miR-593-3p
- hsa-miR-618
- hsa-miR-6884-5p
- hsa-miR-770-5p
- hsa-miR-9-3p
- hsa-miR-924
- hsa-miR-92a-1-5p
- hsa-miR-96-3p

microRNA set: KLHDC10
